Organism: Xenopus laevis
Source: Alliance of Genome Resources disease annotations
Evidence codes: IEA electronic annotation

Associated genes (12):
- kcnh2.S (potassium channel, voltage gated eag related subfamily H, member 2 S homeolog): implicated via orthology, IEA based on KCNH2 (Hsa)
- kcnq1.S (potassium channel, voltage gated KQT-like subfamily Q, member 1 S homeolog): implicated via orthology, IEA based on KCNQ1 (Hsa)
- ank2.L (ankyrin 2, neuronal L homeolog): implicated via orthology, IEA based on ANK2 (Hsa)
- snta1.S (syntrophin, alpha 1 S homeolog): implicated via orthology, IEA based on SNTA1 (Hsa)
- kcne1.L (potassium channel, voltage gated subfamily E regulatory beta subunit 1 L homeolog): implicated via orthology, IEA based on KCNE1 (Hsa)
- ank2.S (ankyrin 2, neuronal S homeolog): implicated via orthology, IEA based on ANK2 (Hsa)
- scn5a.L (sodium channel, voltage gated, type V alpha subunit L homeolog): implicated via orthology, IEA based on SCN5A (Hsa)
- kcne2.L (potassium channel, voltage gated subfamily E regulatory beta subunit 2 L homeolog): implicated via orthology, IEA based on KCNE2 (Hsa)
- kcnh2.L (potassium channel, voltage gated eag related subfamily H, member 2 L homeolog): implicated via orthology, IEA based on KCNH2 (Hsa)
- scn5a.S (sodium channel, voltage gated, type V alpha subunit S homeolog): implicated via orthology, IEA based on SCN5A (Hsa)
- snta1.L (syntrophin, alpha 1 L homeolog): implicated via orthology, IEA based on SNTA1 (Hsa)
- kcnq1.L (potassium channel, voltage gated KQT-like subfamily Q, member 1 L homeolog): implicated via orthology, IEA based on KCNQ1 (Hsa)

Further genes annotated to more specific terms (17):
- akap9.L (A-kinase anchoring protein 9 L homeolog)
- calm1.S (calmodulin 1 (phosphorylase kinase, delta) homeolog S)
- scn4b.S (sodium voltage-gated channel beta subunit 4 S homeolog)
- kcnj2.S (potassium inwardly rectifying channel subfamily J member 2 S homeolog)
- cav3.2.L (caveolin 3, gene 2 L homeolog)
- kcnj2.L (potassium inwardly rectifying channel subfamily J member 2 L homeolog)
- akap9.S (A-kinase anchoring protein 9 S homeolog)
- kcnj5.S (potassium inwardly rectifying channel subfamily J member 5 S homeolog)
- calm2.L (calmodulin 2 (phosphorylase kinase, delta) homeolog L)
- cacna1c.L (calcium channel, voltage-dependent, L type, alpha 1C subunit L homeolog)
- cav3.2.S (caveolin 3, gene 2 S homeolog)
- calm1.L (calmodulin 1 (phosphorylase kinase, delta) homeolog L)
- kcnj5.L (potassium inwardly rectifying channel subfamily J member 5 L homeolog)
- cacna1c.S (calcium channel, voltage-dependent, L type, alpha 1C subunit S homeolog)
- calm2.S (calmodulin 2 (phosphorylase kinase, delta) homeolog S)
- scn4b.L (sodium voltage-gated channel beta subunit 4 L homeolog)
- cav3.L (caveolin 3, gene 1 L homeolog)

Disease: long QT syndrome
An autosomal genetic disease that is characterized by delayed repolarization of the heart following a heartbeat increases the risk of episodes of torsade de pointes (TDP, a form of irregular heartbeat that originates from the ventricles).
Identifier: DOID:2843
Synonyms: long Q-T syndrome; LQT; PROLONGED QT INTERVAL
Parent terms: is a intrinsic cardiomyopathy; is a congenital heart disease; is a syndrome; is a Cardiac Arrhythmias
Child terms with annotated genes: Andersen-Tawil syndrome (2); Timothy syndrome (2); long QT syndrome 1 (2); long QT syndrome 2 (2); long QT syndrome 3 (2); long QT syndrome 5 (1); long QT syndrome 6 (1); long QT syndrome 8 (2); long QT syndrome 9 (3); long QT syndrome 10 (2); long QT syndrome 11 (2); long QT syndrome 12 (2); long QT syndrome 13 (2); long QT syndrome 14 (2); long QT syndrome 15 (2); Jervell-Lange Nielsen syndrome (3)
